Disease: infantile hypotonia with psychomotor retardation and characteristic facies-3
Species: Mus musculus
Database: Alliance of Genome Resources disease annotations
Description: An autosomal recessive intellectual developmental disorder characterized by very poor, if any, psychomotor development, poor speech, inability to walk independently and onset at birth or in early infancy that has material basis in homozygous or compound heterozygous mutation in the TBCK gene on chromosome 4q24.
Identifier: DOID:0060935
Synonyms: IHPRF3; SYNDROMIC INFANTILE ENCEPHALOPATHY; TBCK-RELATED CONDITION; TBCK-RELATED DISORDERS; TBCK-related intellectual disability syndrome
Parent terms: is a autosomal recessive intellectual developmental disorder; is a Infantile Hypotonia with Psychomotor Retardation and Characteristic Facies
Evidence codes: IEA electronic annotation

Associated genes (1):
- Tbck (TBC1 domain containing kinase): implicated via orthology, IEA based on TBCK (Hsa)
